GO term: TOR signaling
Species: Homo sapiens
Database: Gene Ontology annotations
Description: The series of molecular signals mediated by TOR (Target of rapamycin) proteins, members of the phosphoinositide (PI) 3-kinase related kinase (PIKK) family that act as serine/threonine kinases in response to nutrient availability or growth factors.
Identifier: GO:0031929
Synonyms: target of rapamycin signaling pathway; target of rapamycin signalling pathway; TOR signal transduction; TOR signaling pathway; TOR signalling pathway
Parent terms: is a intracellular signal transduction
Child terms with annotated genes: TORC1 signaling (18); TORC2 signaling (11)
Aspect: biological process
Evidence codes: IBA biological aspect of ancestor; IDA direct assay; IEA electronic annotation; IMP mutant phenotype; ISS sequence or structural similarity; NAS non-traceable author statement

Genes annotated directly (19):
- RICTOR (RPTOR independent companion of MTOR complex 2): involved in, IEA
- MTOR (mechanistic target of rapamycin kinase): involved in, IMP PMID:15467718; IMP PMID:17028174; IMP PMID:18762023; NAS (part of anoikis) PMID:23778976; 3 more
- RPS6KB1 (ribosomal protein S6 kinase B1): involved in, IDA PMID:12150926; IMP PMID:28178239; IMP PMID:29750193; IEA
- LARP1 (La ribonucleoprotein 1, translational regulator): involved in, IMP PMID:24532714
- AKT1 (AKT serine/threonine kinase 1): involved in, NAS (part of anoikis) PMID:23778976
- IGBP1C (IGBP1 family member C): involved in, IBA
- TIPRL (TOR signaling pathway regulator): involved in, IBA
- RPS6KB2 (ribosomal protein S6 kinase B2): involved in, IMP PMID:29750193; IEA
- CCDC88A (coiled-coil and HOOK domain protein 88A): involved in, ISS; IEA
- RPTOR (regulatory associated protein of MTOR complex 1): involved in, IDA PMID:20381137; IEA
- EIF4EBP2 (eukaryotic translation initiation factor 4E binding protein 2): involved in, ISS
- DISC1 (DISC1 scaffold protein): involved in, IEA
- EIF4EBP1 (eukaryotic translation initiation factor 4E binding protein 1): involved in, IDA PMID:12150926; IDA PMID:22578813
- MLST8 (MTOR associated protein MLST8): involved in, IEA; IBA
- RHEBL1 (RHEB like 1): involved in, IMP PMID:12869548
- MEAK7 (MTOR associated protein MEAK7): involved in, IMP PMID:29750193; IBA
- IGBP1 (immunoglobulin binding protein 1): involved in, IBA
- RPS6 (ribosomal protein S6): involved in, IDA PMID:16428328
- GATA3 (GATA binding protein 3): involved in, ISS; IEA

Further genes annotated to more specific terms (20):
- RPS6KA2 (ribosomal protein S6 kinase A2)
- PIK3CA (phosphatidylinositol-4,5-bisphosphate 3-kinase catalytic subunit alpha)
- SESN3 (sestrin 3)
- SYAP1 (synapse associated protein 1)
- LAMTOR5 (late endosomal/lysosomal adaptor, MAPK and MTOR activator 5)
- RPS6KA5 (ribosomal protein S6 kinase A5)
- RPS6KA6 (ribosomal protein S6 kinase A6)
- RPS6KA4 (ribosomal protein S6 kinase A4)
- RPS6KA3 (ribosomal protein S6 kinase A3)
- SESN2 (sestrin 2)
- MAPKAP1 (MAPK associated protein 1)
- CARD11 (caspase recruitment domain family member 11)
- LAMTOR2 (late endosomal/lysosomal adaptor, MAPK and MTOR activator 2)
- PRR5L (proline rich 5 like)
- RPS6KA1 (ribosomal protein S6 kinase A1)
- LAMTOR4 (late endosomal/lysosomal adaptor, MAPK and MTOR activator 4)
- PRR5 (proline rich 5)
- LAMTOR1 (late endosomal/lysosomal adaptor, MAPK and MTOR activator 1)
- PINK1 (PTEN induced kinase 1)
- LAMTOR3 (late endosomal/lysosomal adaptor, MAPK and MTOR activator 3)
